microRNA set: Prostanoid ligand receptors
Species: Homo sapiens
Database: miEAA, miRPathDB Reactome mature

microRNAs (1):
- hsa-miR-5695
